# normal histone H3-K9 methylation at silent mating-type cassette during vegetative growth

Organism: Schizosaccharomyces pombe
Source: PomBase single-locus phenotype annotations

A cellular process phenotype observed in the vegetative growth phase of the life cycle in which the methylation of lysine at position 9 of histone H3 in silent mating-type cassettes is normal (i.e. indistinguishable from wild type).

Genes whose perturbation gives this phenotype (12):
- ago1 (argonaute): ago1delta (deletion, Chromatin immunoprecipitation experiment) PMID:15218150
- atf1 (Atf-CREB family transcription factor Atf1): atf1delta (deletion, Chromatin immunoprecipitation experiment) PMID:15218150
- ccr4 (CCR4-Not complex subunit Ccr4): ccr4delta (deletion, Chromatin immunoprecipitation experiment) PMID:26942678
- chp1 (heterochromatin (HP1) family chromodomain protein Chp1): chp1-W44G (amino_acid_mutation, Not assayed or wild type, Chromatin immunoprecipitation experiment) PMID:15475954; chp1delta (deletion, Chromatin immunoprecipitation experiment) PMID:15475954
- dcr1 (dicer): dcr1delta (deletion, Chromatin immunoprecipitation experiment) PMID:15218150; dcr1delta (deletion, Chromatin immunoprecipitation experiment) PMID:15475954
- erh1 (protein erh1): erh1delta (deletion, Chromatin immunoprecipitation experiment) PMID:26942678
- mit1 (SHREC complex ATP-dependent chromatin remodeller Mit1): mit1delta (deletion, Chromatin immunoprecipitation experiment) PMID:24662054
- pcr1 (DNA-binding transcription factor Pcr1): pcr1delta (deletion, Chromatin immunoprecipitation experiment) PMID:15218150; pcr1delta (deletion, Chromatin immunoprecipitation experiment) PMID:15475954
- rdp1 (RNA-directed RNA polymerase (RDRC) Rdp1): rdp1delta (deletion, Chromatin immunoprecipitation experiment) PMID:15218150
- swi2 (DNA recombination mediator Swi2): swi2delta (deletion, Chromatin immunoprecipitation experiment) PMID:15537537
- swi6 (heterochromatin (HP1) family chromodomain protein Swi6): swi6-115 (amino_acid_mutation, Not assayed or wild type, Western blot assay) PMID:11283354
- tas3 (RITS complex subunit 3): tas3delta (deletion, Chromatin immunoprecipitation experiment) PMID:15475954

Identifier: FYPO:0005865
Synonyms: normal histone H3-K9 methylation at mating-type region heterochromatin during vegetative growth; normal histone H3K9me at silent mating-type cassette during vegetative growth; normal silent mating-type cassette histone H3-K9 methylation during vegetative growth
Parent terms: is a normal histone H3-K9 methylation during vegetative growth
